Disease: exocrine pancreatic insufficiency
Species: Xenopus laevis
Database: Alliance of Genome Resources disease annotations
Description: A pancreas disease that is characterized by the inability of the exocrine pancreas to produce and secrete an adequate amount of digestive enzymes into the small intestine.
Identifier: DOID:13316
Synonyms: EPI; exocrine pancreatic insufficiencies; pancreatic insufficiencies; pancreatic insufficiency
Parent terms: is a pancreas disease
Child terms with annotated genes: Shwachman-Diamond syndrome (4); Johanson-Blizzard syndrome (1)
Evidence codes: IEA electronic annotation

Associated genes (7):
- cftr.L (cystic fibrosis transmembrane conductance regulator L homeolog): implicated via orthology, IEA based on CFTR (Hsa)
- cox4i2.L (cytochrome c oxidase subunit 4I2 L homeolog): implicated via orthology, IEA based on COX4I2 (Hsa)
- cox4i2.S (cytochrome c oxidase subunit 4I2 S homeolog): implicated via orthology, IEA based on COX4I2 (Hsa)
- slc6a14.L (solute carrier family 6 member 14, gene 1 L homeolog): implicated via orthology, IEA based on SLC6A14 (Hsa)
- slc6a14.2.L (solute carrier family 6 member 14, gene 2 L homeolog): implicated via orthology, IEA based on SLC6A14 (Hsa)
- cftr.S (cystic fibrosis transmembrane conductance regulator S homeolog): implicated via orthology, IEA based on CFTR (Hsa)
- slc9a3.L (solute carrier family 9 member A3 L homeolog): implicated via orthology, IEA based on SLC9A3 (Hsa)

Further genes annotated to more specific terms (5):
- efl1.L (elongation factor like GTPase 1 L homeolog)
- efl1.S (elongation factor like GTPase 1 S homeolog)
- sbds.L (SBDS ribosome assembly guanine nucleotide exchange factor L homeolog)
- sbds.S (SBDS ribosome assembly guanine nucleotide exchange factor S homeolog)
- ubr1.L (ubiquitin protein ligase E3 component n-recognin 1 L homeolog)
